KETANSERIN
Homo sapiens, Probes & Drugs

Targets (50):
- ADRA1A (adrenoceptor alpha 1A): biochemical pActivity 7.82
- ADRA1B (adrenoceptor alpha 1B): biochemical pActivity 7.82
- ADRA1D (adrenoceptor alpha 1D): biochemical pActivity 7.82
- ADRA2A (adrenoceptor alpha 2A): biochemical pActivity 6.43
- ADRA2B (adrenoceptor alpha 2B): biochemical pActivity 4.92
- ADRA2C (adrenoceptor alpha 2C): biochemical pActivity 5.17
- ALDH1A1 (aldehyde dehydrogenase 1 family member A1): biochemical pActivity 5.45
- ALOX12 (arachidonate 12-lipoxygenase, 12S type): biochemical pActivity 5.2
- CHRM1 (cholinergic receptor muscarinic 1): biochemical pActivity 4.8
- CYP1A2 (cytochrome P450 family 1 subfamily A member 2): biochemical pActivity 4.4
- CYP2C19 (cytochrome P450 family 2 subfamily C member 19): biochemical pActivity 5.6
- CYP2C9 (cytochrome P450 family 2 subfamily C member 9): biochemical pActivity 5.4
- CYP2D6 (cytochrome P450 family 2 subfamily D member 6 (gene/pseudogene)): biochemical pActivity 4.9
- CYP3A4 (cytochrome P450 family 3 subfamily A member 4): biochemical pActivity 4.7
- DRD1 (dopamine receptor D1): antagonist; biochemical pActivity 6.7
- DRD2 (dopamine receptor D2): biochemical pActivity 6.11
- DRD3 (dopamine receptor D3): biochemical pActivity 5.33
- DRD4 (dopamine receptor D4): biochemical pActivity 8.46
- DRD5 (dopamine receptor D5): antagonist; biochemical pActivity 5.6
- HIF1A (hypoxia inducible factor 1 subunit alpha): biochemical pActivity 4.9
- HPGD (15-hydroxyprostaglandin dehydrogenase): biochemical pActivity 5.28
- HRH1 (histamine receptor H1): biochemical pActivity 7.69
- HSD17B10 (hydroxysteroid 17-beta dehydrogenase 10): biochemical pActivity 4.4
- HTR1A (5-hydroxytryptamine receptor 1A): antagonist; biochemical pActivity 5.0
- HTR1B (5-hydroxytryptamine receptor 1B): antagonist; biochemical pActivity 5.3; cellular pActivity 5.19
- HTR1D (5-hydroxytryptamine receptor 1D): antagonist; biochemical pActivity 7.45; cellular pActivity 6.58
- HTR1F (5-hydroxytryptamine receptor 1F): biochemical pActivity 8.9
- HTR2A (5-hydroxytryptamine receptor 2A): inverse agonist, antagonist; biochemical pActivity 9.15; cellular pActivity 8.7
- HTR2B (5-hydroxytryptamine receptor 2B): antagonist; biochemical pActivity 6.4; cellular pActivity 6.64
- HTR2C (5-hydroxytryptamine receptor 2C): biochemical pActivity 8.84
- HTR4 (5-hydroxytryptamine receptor 4): biochemical pActivity 6.0
- HTR5A (5-hydroxytryptamine receptor 5A): antagonist; biochemical pActivity 4.7
- HTR5BP (5-hydroxytryptamine receptor 5B, pseudogene): biochemical pActivity 5.9
- HTR6 (5-hydroxytryptamine receptor 6): biochemical pActivity 5.55
- HTR7 (5-hydroxytryptamine receptor 7): antagonist; biochemical pActivity 6.2; cellular pActivity 5.9
- KCNH2 (potassium voltage-gated channel subfamily H member 2): biochemical pActivity 5.75
- KDM4E (lysine demethylase 4E): biochemical pActivity 4.65
- KMT2A (lysine methyltransferase 2A): biochemical pActivity 4.55
- LMNA (lamin A/C): biochemical pActivity 5.6
- MAPT (microtubule associated protein tau): biochemical pActivity 4.4
- MEN1 (menin 1): biochemical pActivity 4.55
- NPSR1 (neuropeptide S receptor 1): biochemical pActivity 5.8
- PMP22 (peripheral myelin protein 22): biochemical pActivity 4.07
- PTPN11 (protein tyrosine phosphatase non-receptor type 11): biochemical pActivity 5.2
- SIGMAR1 (sigma receptor chaperone 1): biochemical pActivity 9.0
- SLC18A1 (solute carrier family 18 member A1): inhibitor; biochemical pActivity 5.8
- SLC18A2 (solute carrier family 18 member A2): inhibitor; biochemical pActivity 6.3; cellular pActivity 6.6
- SLC6A3 (solute carrier family 6 member 3): biochemical pActivity 4.5
- SLC6A4 (solute carrier family 6 member 4): biochemical pActivity 4.61
- TP53 (tumor protein p53): biochemical pActivity 5.0
